NuA4 histone acetyltransferase complex binding
Bos taurus, Gene Ontology annotations

Binding to a NuA4 histone acetyltransferase complex.

Identifier: GO:0062060
Parent terms: is a protein-containing complex binding
Aspect: molecular function
Evidence codes: IEA electronic annotation

Genes annotated directly (1):
- MBTD1 (mbt domain containing 1): enables, IEA
